Glc3Man9GlcNAc2 oligosaccharide glucosidase activity
Macaca mulatta, Gene Ontology annotations

Catalysis of the exohydrolysis of the non-reducing terminal glucose residue in the mannosyl-oligosaccharide Glc(3)Man(9)GlcNAc(2).

Identifier: GO:0004573
Synonyms: mannosyl-oligosaccharide glucosidase (processing A-glucosidase I) activity; trimming glucosidase I
Parent terms: is a alpha-glucosidase activity
Aspect: molecular function
Evidence codes: IBA biological aspect of ancestor; IEA electronic annotation

Genes annotated directly (1):
- MOGS (mannosyl-oligosaccharide glucosidase): enables, IBA; IEA
